Kinase: CDKL3 (cyclin dependent kinase like 3)
Species: Homo sapiens
Database: KEA3, PhosphoNetworks.rawKSI library
Content: substrates found on protein microarrays (PhosphoNetworks)

Substrates (23):
- SRSF6 (serine and arginine rich splicing factor 6)
- NDUFB4 (NADH:ubiquinone oxidoreductase subunit B4)
- GNA12 (G protein subunit alpha 12)
- MTA1 (metastasis associated 1)
- SFMBT1 (Scm like with four mbt domains 1)
- MLXIPL (MLX interacting protein like)
- OLIG3 (oligodendrocyte transcription factor 3)
- MBNL3 (muscleblind like splicing regulator 3)
- NRBF2 (nuclear receptor binding factor 2)
- MCPH1 (microcephalin 1)
- CTTN (cortactin)
- ZNF274 (zinc finger protein 274)
- BCL3 (BCL3 transcription coactivator)
- BNC1 (basonuclin zinc finger protein 1)
- CSRP3 (cysteine and glycine rich protein 3)
- MLX (MAX dimerization protein MLX)
- NHLH1 (nescient helix-loop-helix 1)
- UHMK1 (U2AF homology motif kinase 1)
- ZNF324 (zinc finger protein 324)
- FGR (FGR proto-oncogene, Src family tyrosine kinase)
- SOX10 (SRY-box transcription factor 10)
- HHAT (hedgehog acyltransferase)
- NAT8 (N-acetyltransferase 8 (putative))
